Regulator: Mafk (Maf bZIP transcription factor K)
Species: Mus musculus
Database: RegNetwork

Targets (9):
Ash2l, Hbb-bh1, Hbb-y, Maff, Mll2, Nfe2, Nfe2l2, Ngf, Nr4a3
